Organism: Homo sapiens
Source: Enrichr library GO Biological Process 2026
Set type: genes annotated to a Gene Ontology biological process
Resource: http://www.geneontology.org/

Genes (74):
- STMN2 (stathmin 2)
- CAMSAP2 (calmodulin regulated spectrin associated protein family member 2)
- CKAP2 (cytoskeleton associated protein 2)
- PFDN4 (prefoldin subunit 4)
- TBCD (tubulin folding cofactor D)
- CRYAB (crystallin alpha B)
- CYRIB (CYFIP related Rac1 interactor B)
- SSH3 (slingshot protein phosphatase 3)
- APOE (apolipoprotein E)
- PLEKHH2 (pleckstrin homology, MyTH4 and FERM domain containing H2)
- CLASP2 (cytoplasmic linker associated protein 2)
- KANK4 (KN motif and ankyrin repeat domains 4)
- TRIM54 (tripartite motif containing 54)
- KANK3 (KN motif and ankyrin repeat domains 3)
- CLIP3 (CAP-Gly domain containing linker protein 3)
- SSH2 (slingshot protein phosphatase 2)
- ARFGEF1 (ARF guanine nucleotide exchange factor 1)
- HSPG2 (heparan sulfate proteoglycan 2)
- MID1IP1 (MID1 interacting protein 1)
- CAV3 (caveolin 3)
- PFN1 (profilin 1)
- PFDN5 (prefoldin subunit 5)
- FGF13 (fibroblast growth factor 13)
- ARPIN (actin related protein 2/3 complex inhibitor)
- VBP1 (VHL binding protein 1)
- DYRK1A (dual specificity tyrosine phosphorylation regulated kinase 1A)
- SPEF1 (sperm flagellar and cilia associated 1)
- PFDN1 (prefoldin subunit 1)
- SHANK1 (SH3 and multiple ankyrin repeat domains 1)
- SMAD4 (SMAD family member 4)
- TWF2 (twinfilin actin binding protein 2)
- KATNB1 (katanin regulatory subunit B1)
- PFDN2 (prefoldin subunit 2)
- BMERB1 (bMERB domain containing 1)
- TPX2 (TPX2 microtubule nucleation factor)
- ATXN7 (ataxin 7)
- ARHGEF2 (Rho/Rac guanine nucleotide exchange factor 2)
- LDLR (low density lipoprotein receptor)
- GAS2L2 (growth arrest specific 2 like 2)
- CLU (clusterin)
- TAOK1 (TAO kinase 1)
- TTBK2 (tau tubulin kinase 2)
- CLASP1 (cytoplasmic linker associated protein 1)
- RAB40B (RAB40B, member RAS oncogene family)
- PRKCD (protein kinase C delta)
- MAPRE1 (microtubule associated protein RP/EB family member 1)
- CORO1A (coronin 1A)
- GAS2L1 (growth arrest specific 2 like 1)
- HIP1R (huntingtin interacting protein 1 related)
- IAPP (islet amyloid polypeptide)
- CIB1 (calcium and integrin binding 1)
- PRKN (parkin RBR E3 ubiquitin protein ligase)
- SSH1 (slingshot protein phosphatase 1)
- HDGFL3 (HDGF like 3)
- EML2 (EMAP like 2)
- MAP2 (microtubule associated protein 2)
- TMSB4X (thymosin beta 4 X-linked)
- HSPA8 (heat shock protein family A (Hsp70) member 8)
- TWF1 (twinfilin actin binding protein 1)
- TREM2 (triggering receptor expressed on myeloid cells 2)
- TUBB4A (tubulin beta 4A class IVa)
- MYADM (myeloid associated differentiation marker)
- APC2 (APC regulator of Wnt signaling pathway 2)
- SHANK3 (SH3 and multiple ankyrin repeat domains 3)
- APC (APC regulator of Wnt signaling pathway)
- PIK3CA (phosphatidylinositol-4,5-bisphosphate 3-kinase catalytic subunit alpha)
- PFDN6 (prefoldin subunit 6)
- SLIT2 (slit guidance ligand 2)
- KANK1 (KN motif and ankyrin repeat domains 1)
- LIMA1 (LIM domain and actin binding 1)
- INPP5J (inositol polyphosphate-5-phosphatase J)
- CDH5 (cadherin 5)
- SNCA (synuclein alpha)
- NAV3 (neuron navigator 3)

Set: Negative Regulation of Supramolecular Fiber Organization (GO:1902904)
